# Cns Hypomyelination

Organism: Homo sapiens
Source: Harmonizome dataset DisGeNET Gene-Phenotype Associations
Set type: phenotype
Association: gene-phenotype associations curated from genetic association studies
Measurement: genetic association by data aggregation from genome-wide association and other genetic association studies

Reduced amount of myelin in the central nervous system resulting from defective myelinogenesis. (Human Phenotype Ontology, HP_0003429)

Genes (32):
- SNIP1 (Smad nuclear interacting protein 1)
- SLC33A1 (solute carrier family 33 member 1)
- AHCY (adenosylhomocysteinase)
- MTHFS (methenyltetrahydrofolate synthetase)
- PURA (purine rich element binding protein A)
- DARS1 (aspartyl-tRNA synthetase 1)
- CNTNAP1 (contactin associated protein 1)
- DDOST (dolichyl-diphosphooligosaccharide--protein glycosyltransferase non-catalytic subunit)
- AP4M1 (adaptor related protein complex 4 subunit mu 1)
- SPTAN1 (spectrin alpha, non-erythrocytic 1)
- GLUL (glutamate-ammonia ligase)
- NKX6-2 (NK6 homeobox 2)
- NARS2 (asparaginyl-tRNA synthetase 2, mitochondrial)
- ZNF335 (zinc finger protein 335)
- ATP6V1A (ATPase H+ transporting V1 subunit A)
- POLR3A (RNA polymerase III subunit A)
- INTU (inturned planar cell polarity protein)
- TBCD (tubulin folding cofactor D)
- GRM7 (glutamate metabotropic receptor 7)
- RMND1 (required for meiotic nuclear division 1 homolog)
- ST20-MTHFS (ST20-MTHFS readthrough)
- PARS2 (prolyl-tRNA synthetase 2, mitochondrial)
- POLR1C (RNA polymerase I and III subunit C)
- POLR3B (RNA polymerase III subunit B)
- GJC2 (gap junction protein gamma 2)
- ADSL (adenylosuccinate lyase)
- GAN (gigaxonin)
- PEX13 (peroxisomal biogenesis factor 13)
- QARS1 (glutaminyl-tRNA synthetase 1)
- PYCR2 (pyrroline-5-carboxylate reductase 2)
- AARS1 (alanyl-tRNA synthetase 1)
- GDAP1 (ganglioside induced differentiation associated protein 1)

Link: https://www.disgenet.org/browser/0/1/0/C4025616
